Organism: Aspergillus nidulans FGSC A4
Source: Gene Ontology annotations
Aspect: molecular function
Evidence codes: IBA biological aspect of ancestor; IEA electronic annotation; ISS sequence or structural similarity

Genes annotated directly (3):
- ANIA_10336 (ESCO family N-acetyltransferase): enables, IBA
- esa1: enables, IEA; ISS
- hat1 (histone acetyltransferase catalytic subunit HAT1): enables, IEA; ISS

Genes annotated directly: enables, IEA (4):
- ANIA_05640 (protein nmy1)
- gcnE (histone acetyltransferase GCN5)
- ANIA_08807 (H3 histone acetyltransferase RTT109)
- ANIA_03071 (histone acetyltransferase nmy2)

Further genes annotated to more specific terms (6):
- ANIA_01416 (putative beta-N-acetylglucosaminidase)
- ANIA_01504 (acetyltransferase SAS4-like domain-containing protein)
- ANIA_03825 (N-terminal L-serine N(alpha)-acetyltransferase NatD)
- ANIA_03907 (histone acetyltransferase)
- ANIA_05093 (uncharacterized protein)
- ANIA_05345 (uncharacterized protein)

GO term: protein-lysine-acetyltransferase activity
Catalysis of the reaction: L-lysyl-[protein] + acetyl-CoA = N6-acetyl-L-lysyl-[protein] + CoA + H+.
Identifier: GO:0061733
Synonyms: peptide-lysine-acetyltransferase activity; peptide-lysine-N-acetylase activity; peptide-lysine-N-acetyltransferase activity; protein acetylase activity; protein acetyltransferase activity; protein-lysine-N-acetylase activity
Parent terms: is a protein N-acetyltransferase activity
Child terms with annotated genes: histone acetyltransferase activity (12)
